GO term: L-methionine cycle
Species: Gallus gallus
Database: Gene Ontology annotations
Description: A cyclic series of interconversions involving S-adenosyl-L-homocysteine, L-homocysteine, L-methionine and S-adenosyl-L-methionine (SAM). Couples utilization of the methyl group of SAM with recycling of the homocysteinyl group and regeneration of L-methionine.
Identifier: GO:0033353
Synonyms: activated methyl cycle; S-adenosylmethionine cycle; SAM cycle
Parent terms: is a L-methionine metabolic process; is a modified amino acid metabolic process; is a purine ribonucleoside metabolic process; is a S-adenosylmethionine metabolic process; is a homocysteine metabolic process
Aspect: biological process
Evidence codes: IBA biological aspect of ancestor; IEA electronic annotation; ISS sequence or structural similarity

Genes annotated directly (7):
- APIP (APAF1 interacting protein): involved in, IEA; ISS; IBA
- AHCYL1 (adenosylhomocysteinase like 1): involved in, IBA
- AHCYL2 (adenosylhomocysteinase like 2): involved in, IBA
- AHCY (adenosylhomocysteinase): involved in, IBA
- MRI1 (methylthioribose-1-phosphate isomerase 1): involved in, IBA; IEA
- ADI1 (acireductone dioxygenase 1): involved in, IEA; IBA
- ENOPH1 (enolase-phosphatase 1): involved in, IEA; IBA
